Organism: Homo sapiens
Source: DSigDB
Evidence: text mining of abstracts

Genes named with it (22):
- SSTR4 (somatostatin receptor 4): PMID 24583283, 23827939, 20697956, 22759791, 20213245
- CD4 (CD4 molecule): PMID 21039216, 21515759, 20426932, 21255221, 24787235, 20540811
- KRT31 (keratin 31): PMID 24069856, 23442314, 22808159, 24523140, 19698213, 22138712
- TLR7 (toll like receptor 7): PMID 22924574, 22924574, 24527057, 24273985, 24273985, 23827939
- TM9SF1 (transmembrane 9 superfamily member 1): PMID 22544690, 22916112, 21326879, 22392098, 21685548, 23385316
- SLC25A20 (solute carrier family 25 member 20): PMID 25025668, 25025668, 24057757, 24057757, 21565547, 21565547
- PLXNA3 (plexin A3): PMID 23723457, 22342267, 22043771, 20035245, 24718923, 25055075
- TNF (tumor necrosis factor): PMID 22388587, 21447873, 22896605, 20822307, 23827939
- ALB (albumin): PMID 23353784, 21803598, 21808956, 21193643, 23056898, 24952273
- KSR1 (kinase suppressor of ras 1): PMID 20432976, 24622140, 24285759, 21562834, 19840899
- TBCC (tubulin folding cofactor C): PMID 24699508, 21893099, 24287556, 22177272, 21094080
- EMCN (endomucin): PMID 21870866, 20303677, 21617340, 20863103, 20420444, 22340192
- ERBB2 (erb-b2 receptor tyrosine kinase 2): PMID 23370708, 22183555, 24416774, 19914748, 20181276, 20843284
- PBRM1 (polybromo 1): PMID 22184438, 24138396, 22108550, 20016036, 22177272
- IL6 (interleukin 6): PMID 21844317, 25045603, 20661429, 24787235, 22350323, 21668689
- RAB39B (RAB39B, member RAS oncogene family): PMID 24957203, 22664977, 21685548, 22108550, 20979914
- PHETA1 (PH domain containing endocytic trafficking adaptor 1): PMID 22673926, 21402544, 21402544, 22588607, 22588607, 20858053
- SLC15A1 (solute carrier family 15 member 1): PMID 21607954, 24007794, 22584254, 22584254, 22490229, 22490229
- MMP9 (matrix metallopeptidase 9): PMID 20347965, 20347965, 24583283, 24583283, 23993964, 23993964
- ACKR5 (atypical chemokine receptor 5): PMID 24787235, 21447873, 23967240, 21668689, 24606741, 23827939
- MYD88 (MYD88 innate immune signal transduction adaptor): PMID 24527057, 24273985, 19796680, 23827939, 24809260, 20697956
- LDHA (lactate dehydrogenase A): PMID 21092507, 21196619, 20648671, 20799934, 21857845, 20646603

Compound: oseltamivir
